microRNA set: ITGA6
Species: Homo sapiens
Database: miEAA, miRTarBase mature

microRNAs (10):
hsa-miR-1-3p hsa-miR-29c-3p hsa-miR-92b-3p hsa-miR-32-5p hsa-miR-15b-5p hsa-miR-140-3p hsa-miR-29b-3p hsa-miR-34a-5p hsa-miR-30a-5p hsa-miR-29a-3p
